Organism: Homo sapiens
Source: miEAA, miRTarBase mature

microRNAs (46):
hsa-miR-1272, hsa-miR-1292-5p, hsa-miR-143-3p, hsa-miR-155-5p, hsa-miR-15a-5p, hsa-miR-15b-5p, hsa-miR-16-5p, hsa-miR-181a-5p, hsa-miR-181b-5p, hsa-miR-181c-5p, hsa-miR-181d-5p, hsa-miR-195-5p, hsa-miR-19a-3p, hsa-miR-19b-3p, hsa-miR-22-3p, hsa-miR-221-5p, hsa-miR-25-3p, hsa-miR-26a-5p, hsa-miR-26b-5p, hsa-miR-3179, hsa-miR-34c-3p, hsa-miR-4282, hsa-miR-4287, hsa-miR-432-5p, hsa-miR-4436b-3p,
hsa-miR-4469, hsa-miR-4632-5p, hsa-miR-4635, hsa-miR-4668-3p, hsa-miR-4681, hsa-miR-4685-3p, hsa-miR-4770, hsa-miR-564, hsa-miR-6072, hsa-miR-6088, hsa-miR-6735-5p, hsa-miR-6864-5p, hsa-miR-6867-3p, hsa-miR-6879-5p, hsa-miR-6891-3p, hsa-miR-7109-3p, hsa-miR-7113-3p, hsa-miR-7515, hsa-miR-7843-5p, hsa-miR-8073, hsa-miR-9-3p

microRNA set: RCOR1
